# ligase activity (GO:0016874)

Organism: Homo sapiens
Source: miEAA, GO Annotations indirect mature

microRNAs (202):
hsa-let-7a-3p, hsa-let-7b-3p, hsa-let-7f-1-3p, hsa-let-7f-2-3p, hsa-miR-106a-5p, hsa-miR-106b-5p, hsa-miR-1185-1-3p, hsa-miR-1185-2-3p, hsa-miR-1225-3p, hsa-miR-1228-5p, hsa-miR-1233-3p, hsa-miR-1252-5p, hsa-miR-1255a, hsa-miR-1255b-5p, hsa-miR-127-5p, hsa-miR-1270, hsa-miR-1273h-5p, hsa-miR-1278, hsa-miR-1297, hsa-miR-1305, hsa-miR-132-3p, hsa-miR-1322, hsa-miR-1324, hsa-miR-143-3p, hsa-miR-145-5p,
hsa-miR-149-3p, hsa-miR-16-5p, hsa-miR-17-5p, hsa-miR-185-5p, hsa-miR-18b-5p, hsa-miR-192-3p, hsa-miR-200c-5p, hsa-miR-202-3p, hsa-miR-205-3p, hsa-miR-2052, hsa-miR-208a-3p, hsa-miR-208b-3p, hsa-miR-20a-5p, hsa-miR-20b-5p, hsa-miR-2113, hsa-miR-218-5p, hsa-miR-221-3p, hsa-miR-222-3p, hsa-miR-223-3p, hsa-miR-224-3p, hsa-miR-25-3p, hsa-miR-26a-5p, hsa-miR-26b-5p, hsa-miR-29a-3p, hsa-miR-29b-3p,
hsa-miR-29c-3p, hsa-miR-300, hsa-miR-30b-3p, hsa-miR-3117-5p, hsa-miR-3125, hsa-miR-3145-5p, hsa-miR-3190-5p, hsa-miR-32-5p, hsa-miR-330-3p, hsa-miR-335-3p, hsa-miR-335-5p, hsa-miR-339-5p, hsa-miR-340-5p, hsa-miR-3606-5p, hsa-miR-3609, hsa-miR-3614-5p, hsa-miR-3617-5p, hsa-miR-3620-3p, hsa-miR-363-3p, hsa-miR-3658, hsa-miR-3662, hsa-miR-367-3p, hsa-miR-3689a-3p, hsa-miR-3689b-3p, hsa-miR-3689c,
hsa-miR-3692-3p, hsa-miR-376c-3p, hsa-miR-381-3p, hsa-miR-3916, hsa-miR-3926, hsa-miR-3929, hsa-miR-410-3p, hsa-miR-425-5p, hsa-miR-4266, hsa-miR-4269, hsa-miR-4272, hsa-miR-4282, hsa-miR-4306, hsa-miR-4307, hsa-miR-432-5p, hsa-miR-4433a-3p, hsa-miR-4433b-3p, hsa-miR-4465, hsa-miR-4470, hsa-miR-4486, hsa-miR-4504, hsa-miR-4514, hsa-miR-4531, hsa-miR-4537, hsa-miR-4635,
hsa-miR-4644, hsa-miR-4649-5p, hsa-miR-4666a-3p, hsa-miR-4683, hsa-miR-4692, hsa-miR-4694-3p, hsa-miR-4697-3p, hsa-miR-4711-3p, hsa-miR-4728-5p, hsa-miR-4729, hsa-miR-4742-5p, hsa-miR-4776-3p, hsa-miR-4786-5p, hsa-miR-4789-5p, hsa-miR-4793-3p, hsa-miR-4797-5p, hsa-miR-483-3p, hsa-miR-484, hsa-miR-496, hsa-miR-499a-5p, hsa-miR-500a-3p, hsa-miR-5010-3p, hsa-miR-504-5p, hsa-miR-508-5p, hsa-miR-5192,
hsa-miR-519d-3p, hsa-miR-522-3p, hsa-miR-526b-3p, hsa-miR-526b-5p, hsa-miR-541-3p, hsa-miR-542-3p, hsa-miR-548ah-5p, hsa-miR-548at-5p, hsa-miR-548s, hsa-miR-550a-3p, hsa-miR-552-5p, hsa-miR-556-5p, hsa-miR-5580-3p, hsa-miR-561-3p, hsa-miR-5680, hsa-miR-5682, hsa-miR-5696, hsa-miR-571, hsa-miR-579-3p, hsa-miR-590-3p, hsa-miR-605-5p, hsa-miR-6074, hsa-miR-6089, hsa-miR-610, hsa-miR-6126,
hsa-miR-6134, hsa-miR-620, hsa-miR-641, hsa-miR-6499-3p, hsa-miR-6500-3p, hsa-miR-6502-3p, hsa-miR-6505-5p, hsa-miR-6508-5p, hsa-miR-651-3p, hsa-miR-6512-3p, hsa-miR-6516-5p, hsa-miR-654-5p, hsa-miR-656-3p, hsa-miR-661, hsa-miR-664b-3p, hsa-miR-6715b-5p, hsa-miR-6720-5p, hsa-miR-6729-5p, hsa-miR-6758-3p, hsa-miR-6779-5p, hsa-miR-6780a-5p, hsa-miR-6785-5p, hsa-miR-6799-5p, hsa-miR-6808-3p, hsa-miR-6817-3p,
hsa-miR-6849-3p, hsa-miR-6859-5p, hsa-miR-6864-5p, hsa-miR-6865-3p, hsa-miR-6871-3p, hsa-miR-6873-3p, hsa-miR-6879-3p, hsa-miR-6883-5p, hsa-miR-6888-5p, hsa-miR-7106-5p, hsa-miR-7110-3p, hsa-miR-758-3p, hsa-miR-766-3p, hsa-miR-767-5p, hsa-miR-7703, hsa-miR-7843-3p, hsa-miR-7850-5p, hsa-miR-8055, hsa-miR-8067, hsa-miR-92a-3p, hsa-miR-92b-3p, hsa-miR-93-5p, hsa-miR-935, hsa-miR-939-3p, hsa-miR-944,
hsa-miR-95-5p, hsa-miR-98-3p
